PMC7566771-peerj-08-10120-s003.xls-down Degeneration Vs normal-Unnamed 13
Homo sapiens, Enrichr library Rummagene signatures

Study: PMC7566771
Set type: gene sets mined from supplementary tables of open-access papers
Resource: https://rummagene.com/

Labelled down (255):
SPAG9, SYTL3, PLCG2, HP1BP3, BANP, LPP, WAPL, MEF2B, RNPEP, CELSR1, SFXN1, POM121, UPF2, HINFP, TAF15, BSCL2, NECTIN3, ASAP1, ABL2, GLIS3, CSNK1G1, GCLM, TTLL5, GLG1, ATG7,
SEMA4B, CAP1, STXBP5, NEK9, CRIM1, HERC6, ANXA7, L3MBTL2, CSRNP2, DDX6, SEC24A, ADAMTS14, SLBP, PARP12, PICALM, GINS1, ARHGEF12, THOC2, ARPC1B, NUP160, DNAJC6, DNAAF9, GFPT1, PFKP, FBF1,
TNFRSF19, MCU, RUSC2, VDAC2, EXOC4, CLIP1, RPAP2, CD99L2, UBL5, ATE1, PEX6, MTHFD2L, OGFOD3, GARIN1A, RTN3, MTOR, NUP98, TNPO1, BMPR2, SDF4, SLC30A7, SPG21, FOXP1, RANBP1, PPIL2,
RNF13, WDFY3, SIK3, DOCK5, PPM1D, TRMT2B, LRCH3, NUP107, TPTEP2-CSNK1E, SLC30A6, SFXN5, PDLIM5, RAF1, SCAF8, ANKHD1, DPP8, RAD54L2, KDM4B, WAC, DPH7, NLK, CDIN1, COQ2, KAT7, PRKAR1B,
RBMS3, CTNNA2, DDX31, PLEKHM3, OTUD7A, MRRF, ITGB8, AP4M1, POC5, UBE2D2, CSNK1E, VIRMA, SMARCC1, SPG11, FAM120B, UNK, AFF3, FAM120A, OCRL, CRISPLD2, SSH2, PKNOX1, NPLOC4, AKAP10, TNPO2,
ASXL2, ANO5, LMO1, CERS5, POM121C, GABPB1, VPS35L, TBX18, RARB, RNF10, PRDM5, VWA8, RHOT1, TPST2, AGAP1, ARL15, IFFO1, MCOLN2, ALDH1A2, TSC2, DCLK2, BORCS8-MEF2B, RSF1, AFG3L2, EIF2S2,
RELB, GLE1, QTGAL, RAD23B, ZNF646, SOX13, LDLR, SLC23A2, SMURF2, BTBD9, RAB2A, ST3GAL3, FLNB, RACK1, MED1, ADGRA3, NUP155, MTMR3, RERE, HOOK3, CLNS1A, DYM, GOLGA4, NCEH1, EBF1,
ZNF652, FANCA, HIVEP3, PSAT1, MTHFD1L, STK40, DNAJB6, DOCK1, LGMN, MOCOS, NEURL4, ERCC2, DDX17, NT5C3B, BACH2, MBNL3, RAB3GAP1, LPXN, FCHO1, USP33, STIL, IFNGR2, CANX, TMEM209, ACSL3,
NASP, POM121B, COG2, ANKHD1-EIF4EBP3, TTC7B, CCSER2, ITCH, SUSD1, GABRE, UBE3D, DNAH14, NOL10, BUB1B, POLR3C, UTP4, SENP6, AOPEP, NRF1, PTPN4, PARN, GPHN, DENND1B, KIF18A, FAF1, GRB10,
SEPSECS, PGLS, FRYL, DOCK11, HM13, FRAS1, PLEKHM1, LIN52, CAPRIN1, SCARB1, UQCC1, USP10, SAP130, CHFR, TUBGCP5, FOXN3, SPPL3, PIP5K1A, PARD3B, UGGT2, TCF7L2, LAPTM4B, RBPMS, GSPT1, LRRC61,
USP45, FIP1L1, ZP3, DCAF1, TRPC1
